wing (part 1 of 2)
Drosophila melanogaster, FlyBase phenotype annotations (phenotypic class, or the anatomical structure affected)

A flight organ of the adult external thorax that is derived from a dorsal mesothoracic disc.

Identifier: FBbt:00004729
Parent terms: is a appendage; is a ventral ectoderm derivative; part of adult mesothoracic segment; part of adult external thorax
Child terms with annotated genes: wing sensillum (121); wing hair (106); wing hinge (42); wing margin (211); wing blade (457); wing vein segment (8); wing anterior compartment (16); wing posterior compartment (19)

Genes whose perturbation gives this phenotype (1019):
- ad: ad<1>
- e(y)2: e(y)2<1> PMID:2558282
- Arpc4 (Actin-related protein 2/3 complex, subunit 4): Arpc4<KK102487> PMID:20937809
- wdb: wdb<IP> (somatic clone) PMID:12091318
- Incenp: Incenp<EP2340> PMID:16507586
- cysu: cysu<MB04819> PMID:28077066
- caup: caup<1> PMID:8892233
- l(3)68Cc: l(3)68Cc<1> PMID:3082712
- mle: mle<1> PMID:9184214
- tx: tx<ju-1> PMID:35597528; tx<KO-mCherry> PMID:35597528; tx<33-2> PMID:25989022; 4 more
- l(1)16Fe: l(1)16Fe<1> PMID:2116353
- lqfR: lqfR<03685> PMID:19376106
- Chi: Chi<e5.5> PMID:28296634; Chi<e5.5> (somatic clone) PMID:10862744; Chi<M4> PMID:9843490; 2 more
- bon: bon<c00454> PMID:18073442
- Oce: Oce<1>
- vg: vg<ms> (cold sensitive); vg<al> (cold sensitive) PMID:9393458; vg<79d5> (cold sensitive) PMID:9393458; 182 more
- ed: ed<k01102> PMID:16648592
- mys: mys<G> PMID:1339662; mys<b9> PMID:9136017; mys<U3> (somatic clone) PMID:11950944; 25 more
- mir-ban: mir-ban<EP3622> PMID:12871911; mir-ban<UY3207> PMID:12871911
- park: park<2> PMID:16002472; park<25> PMID:23525905; park<1> PMID:37626046; 12 more
- Branchlet: Branchlet<1>
- Su(z)12: Su(z)12<daed> (cell non-autonomous, somatic clone) PMID:15509768; Su(z)12<33C2> (somatic clone) PMID:17717194; Su(z)12<daed> (somatic clone) PMID:15509768; 6 more
- gbb: gbb<2> PMID:10353905; gbb<1> (somatic clone) PMID:9636086; gbb<1> (somatic clone) PMID:11641216; 3 more
- scruff: scruff<1>
- miPEP-8: miPEP-8<alt> PMID:33892772
- Cdk1: Cdk1<E1-24> (somatic clone) PMID:15110045
- mxc: mxc<1> PMID:7854313; mxc<SO> PMID:7854313; mxc<G43> PMID:7854313
- Pfas: Pfas<7> PMID:2803228; Pfas<4> PMID:2803228; Pfas<2> PMID:2803228; 3 more
- fz: fz<21> (P-stage) PMID:32888416; fz<I.hs> (heat sensitive) PMID:9716412; fz<30> PMID:9382848; 31 more
- PDZ-GEF: PDZ-GEF<k13720> (somatic clone - Minute background) PMID:17846121; PDZ-GEF<EP388> PMID:16573734; PDZ-GEF<k13720> PMID:16573734; 1 more
- wd: wd<G>; wd<1>
- Sce: Sce<33M2> (somatic clone) PMID:17717194
- Hipk: Hipk<S134313> (somatic clone) PMID:17682052; Hipk<w.D1> (somatic clone) PMID:17682052
- mew: mew<A1-5> (heat sensitive) PMID:9755209; mew<M6> (somatic clone) PMID:8898242; mew<498> (somatic clone) PMID:8898242; 2 more
- ni-B: ni-B<1>
- app: app<1> PMID:18804377; app<2>; app<s>
- cg: cg<1> PMID:10976041
- Utx: Utx<f01321> PMID:20212086; Utx<Δ> (ectopic) PMID:23900545
- unc: unc<25> PMID:10934246; unc<1>
- dft: dft<1>
- telescope: telescope<1>
- endos: endos<S067006> PMID:21852956
- zfh2: zfh2<1-M707.R> (proximal) PMID:12591247; zfh2<MS209> (proximal) PMID:12591247; zfh2<2-M390.R> (proximal) PMID:12591247
- hup: hup<1>
- Mad: Mad<1-1> PMID:8681796; Mad<9-2> PMID:8681796; Mad<UAS.cNa> PMID:18820452; 3 more
- tefu: tefu<atm-1> (P-stage) PMID:15296750; tefu<atm-2> (P-stage) PMID:15296750; tefu<atm-4> (P-stage) PMID:15296750; 8 more
- apt: apt<tdf-PΔ4> (somatic clone) PMID:28963499
- bub: bub<2L-2> (somatic clone) PMID:9136017; bub<2L-2> (somatic clone)
- l(1)G0236: l(1)G0236<G0236>
- W12: W12<W12> PMID:15545659
- stan: stan<frz3> PMID:23973164; stan<frz3>; stan<192>
- Ns3: Ns3<G0431> PMID:18628395
- Nox: Nox<MI15634> PMID:28753614
- hdp-b: hdp-b<N715.3>; hdp-b<N417>; hdp-b<F4f>; 48 more
- Thin-wing: Thin-wing<1>
- rin: rin<unspecified> PMID:10725247
- wtl: wtl<1>
- sqh: sqh<hs.PE> PMID:8625837
- vkg (viking): vkg<k00236> PMID:28753614
- ash1 (absent, small, or homeotic discs 1): ash1<1> PMID:2497049; ash1<1> (ectopic)
- Outspan: Outspan<1>
- tetra: tetra<1>; tetra<Bd>
- mib (miniature bristles): mib<1>
- Pka-C1: Pka-C1<Cos-9> PMID:3596008; Pka-C1<E95> (ectopic, somatic clone) PMID:7867064; Pka-C1<H2> PMID:8962088; 11 more
- twl: twl<1>
- Atg101: Atg101<6h> PMID:30760524
- rad50: rad50<Δ5.1> PMID:15296753
- op: op<1>
- Smox: Smox<F4> (somatic clone) PMID:28315837; Smox<G0348>
- chb: chb<S068607> PMID:10747094
- ph-d: ph-d<2> (heat sensitive) PMID:3920476
- apx: apx<1>
- bero: bero<MI03849> PMID:28753614
- Snx27: Snx27<25> (pupal stage) PMID:30661800
- mesB: mesB<7> PMID:8005411
- Rf-c: Rf-c<1>
- M(3)69E (Minute (3) 69E): M(3)69E<2>; M(3)69E<3>
- rdm: rdm<1>
- Phm: Phm<ll-2> PMID:16577903
- ifm(2)RU536: ifm(2)RU536<RU536>
- der: der<1>
- unp (unexpanded): unp<1>
- Pex19 (Peroxin 19): Pex19<ΔF7> PMID:29282281
- Orai: Orai<EY09167> PMID:26446229
- costakink: costakink<5>; costakink<3>; costakink<18>; 2 more
- kiwi: kiwi<2R-3> (somatic clone) PMID:9136017; kiwi<2R-3> (somatic clone); kiwi<unspecified> (somatic clone) PMID:9136017
- px (plexus): px<M4> PMID:28305413; px<M6> PMID:28305413; px<M5> PMID:28305413; 12 more
- crol: crol<06470> PMID:10753511; crol<k08217> PMID:10753511
- nord: nord<3D> PMID:35037619; nord<22A> PMID:35037619; nord<MI06414> PMID:35037619; 1 more
- TfIIS (RNA polymerase II elongation factor): TfIIS<unspecified> PMID:2123463
- step: step<k08110> PMID:23549788
- upw: upw<1>
- rsd: rsd<1> PMID:3135237
- inv: inv<E> PMID:9374402; inv<W> (anterior) PMID:9729772; inv<en80> PMID:30662949; 7 more
- Dhod: Dhod<13> PMID:2482933; Dhod<13> PMID:2852138; Dhod<CA2> PMID:2482933; 1 more
- W7: W7<W7> PMID:15545659
- zf30C: zf30C<k02510>; zf30C<k02506>; zf30C<EP518>; 1 more
- nompC: nompC<a1> PMID:10934246
- cmb: cmb<KO> PMID:40396915
- ksr: ksr<j5E2> PMID:16648592
- ap: ap<blt> (heat sensitive) PMID:25840432; ap<ts78j> (heat sensitive) PMID:1776946; ap<ID> (heat sensitive); 44 more
- shep (alan shepard): shep<BG01322> PMID:24931409; shep<BG00836> PMID:24931409
- PGRP-LF: PGRP-LF<200> PMID:18474356
- sml (small): sml<1>
- H: H<C2.hs> (heat sensitive) PMID:12049762; H<2> PMID:23232763; H<2> (adult stage) PMID:26887408; 6 more
- blis (blisterwing): blis<2L-31> (somatic clone); blis<2L-31> (distal, somatic clone) PMID:9136017
- a: a<bar>; a<k11011b> PMID:10790336; a<ba1>; 4 more
- Nop60B: Nop60B<k05318> (conditional, somatic clone) PMID:20608977
- svs: svs<1>
- shg: shg<10469> PMID:8598294; shg<R6> PMID:9971747
- c (curved): c<C-K>
- milou: milou<k13910> PMID:10225996
- ups: ups<1>
- te: te<1>
- Sirt6: Sirt6<bck-L1> PMID:35233942; Sirt6<bck-L2> PMID:35233942
- l(4)102CDj: l(4)102CDj<1>; l(4)102CDj<2>
- cu: cu<3> PMID:19581445; cu<4> PMID:19581445
- pb: pb<hs.PB> PMID:9203141
- scal: scal<1>
- Pi3K92E: Pi3K92E<2H1> PMID:21464442
- vn: vn<ddd-3> PMID:8806825; vn<γ4> PMID:8806825; vn<1> PMID:10588875; 6 more
- wgo: wgo<1>
- Diap1: Diap1<4> PMID:31548372
- dsh: dsh<A3> PMID:12072470; dsh<75> (somatic clone) PMID:12217317; dsh<1> (pupal stage) PMID:20124028; 11 more
- kni: kni<hs.PR> (heat sensitive) PMID:9753669
- para (paralytic): para<GEFS+> PMID:24805083; para<DS.S1231R> PMID:24805083; para<Shu> (female) PMID:27844061; 1 more
- mu: mu<1>
- l(3)93Dc: l(3)93Dc<2> PMID:17246190
- Trim9 (Tripartite motif containing 9): Trim9<46> PMID:21338947
- rasp: rasp<MS16> (somatic clone) PMID:11748147; rasp<M12> (somatic clone) PMID:11748147; rasp<MS13> (somatic clone) PMID:11748147; 6 more
- slc: slc<1>
- sld: sld<pta>
- EcR: EcR<E261st> PMID:10488333; EcR<k06210> PMID:10753511; EcR<A483T> PMID:10488333
- pie: pie<EB3> PMID:1634999
- Med: Med<adro> (cell non-autonomous, somatic clone) PMID:15509768; Med<adro> (somatic clone) PMID:15509768
- lfl: lfl<1>; lfl<2> PMID:4204880; lfl<2>; 1 more
- ND-B17: ND-B17<unspecified> PMID:2123463
- nAChRbeta1: nAChRβ1<Δex3> PMID:34849910; nAChRβ1<Δex5> PMID:34849910
- Gug: Gug<35> (somatic clone) PMID:12506006
- rmp: rmp<1>
- 33N15: 33N15<33N15> (somatic clone) PMID:17717194
- Moe: Moe<C858>; Moe<C858> PMID:16682173
- sht: sht<1>
- spict: spict<mut> PMID:17220882
- flp: flp<1>; flp<hd>
- l(3)Me10: l(3)Me10<1> (somatic clone) PMID:15110045
- reticulated: reticulated<1>
- vri: vri<k05901> (somatic clone) PMID:12835382
- slou: slou<286> PMID:10498687
- Zw10: Zw10<5> PMID:4631596; Zw10<5> PMID:4624778; Zw10<1> PMID:4624778; 5 more
- net: net<unspecified> PMID:9753679; net<Z14>; net<unspecified> PMID:11023875; 5 more
- cvw: cvw<1>
- jbug: jbug<2R-6> (somatic clone); jbug<2R-6> (somatic clone) PMID:9136017; jbug<V50> (somatic clone) PMID:9755209; 3 more
- Cul3: Cul3<gft2> (somatic clone) PMID:15511641; Cul3<06430> (somatic clone) PMID:15511641
- hry (hairy): hry<25> PMID:2479541; hry<i22> PMID:8923297; hry<1> PMID:7768184; 4 more
- Rheb: Rheb<7A1> PMID:21464442
- thick: thick<1>
- RabX4: RabX4<CRISPR> PMID:33666175
- dy: dy<r3> PMID:1908397; dy<58k>; dy<73> PMID:1908397; 9 more
- trol (terribly reduced optic lobes): trol<2> (male) PMID:4631596; trol<JO271.49> (adult stage) PMID:36343860; trol<JO271.49> (P-stage) PMID:36343860
- drw: drw<2>; drw<1>
- Ythdc1: Ythdc1<ΔN> PMID:27919077
- sprw: sprw<1>
- rg: rg<P>; rg<1>
- Antp: Antp<Ns-rvC8> PMID:7851768; Antp<Ns-rvC2> PMID:7851768; Antp<Ns-rvC6> PMID:7851768; 3 more
- exr: exr<1>
- PolQ: PolQ<D2> PMID:8417992; PolQ<D14> PMID:8417992; PolQ<D9> PMID:8417992; 4 more
- Bsg: Bsg<W16> PMID:15545659
- Uhg4: Uhg4<208-ΔG> PMID:36451091
- nolo: nolo<Δ4-12> PMID:24859129
- ifm(2)RU3: ifm(2)RU3<1> PMID:10471711
- btl::Egfr: btl::Egfr<Mod> PMID:10331978
- shi: shi<2> PMID:9043085
- Dlish: Dlish<04> PMID:27746048; Dlish<c> PMID:27746048
- drd: drd<2> PMID:8494644
- Pw: Pw<1>
- slm10A: slm10A<E149>; slm10A<G94>; slm10A<E148>; 2 more
- BaraB: BaraB<LC1> PMID:35714143
- Adar: Adar<5G1> PMID:10966106; Adar<1G3> (heat sensitive) PMID:10966106; Adar<1F1> PMID:10966106; 10 more
- mib1: mib1<EY09780> (pharate adult stage) PMID:16093323; mib1<EY09780> (P-stage) PMID:15760269; mib1<L53> (germline clone) PMID:15930117; 3 more
- ct: ct<53d> PMID:10353901; ct<53d> PMID:8913756; ct<53d> PMID:11810238; 54 more
- Mettl3: Mettl3<Δcat> PMID:27919077
- Erect: Erect<1>
- Socs36E: Socs36E<EY11> PMID:22802531
- sge: sge<1>
- ctp: ctp<G0432>; ctp<ins1> PMID:8628263; ctp<exc41> PMID:15020714; 7 more
- slmb (supernumerary limbs): slmb<1> (ectopic) PMID:9461217; slmb<1> PMID:9461217; slmb<e4-1> PMID:9693144; 5 more
- Alu: Alu<56c>
- stg: stg<4> PMID:9409832; stg<S114302b> PMID:9409832; stg<S096705b> PMID:9409832; 1 more
- Ras64B: Ras64B<17> PMID:32061885; Ras64B<3> PMID:32061885
- TBC1d7: TBC1d7<KO> PMID:29187524
- wa (warty): wa<1>; wa<2>
- Nct: Nct<agro> (somatic clone) PMID:11782316; Nct<A7> (somatic clone) PMID:11782315
- psq: psq<F112> PMID:8557044; psq<D91> PMID:8557044; psq<KG00811> PMID:16648592; 2 more
- RpL12 (Ribosomal protein L12): RpL12<K3A> PMID:35981051
- c02134: c02134<c02134> PMID:18073442
- lw: lw<1>
- qsm: qsm<F17fs> PMID:33545042
- Usp5: Usp5<1> (conditional) PMID:35393473
- yki: yki<S168A.αTub84B> (somatic clone) PMID:17889654; yki<AcidA> PMID:30032991
- dwu: dwu<1>
- Ser: Ser<Bd-3> (heat sensitive) PMID:8749396; Ser<Rpw> (cold sensitive); Ser<1> PMID:7705624; 25 more
- por: por<PB16> PMID:8985181
- ich: ich<05652>
- Ets21C: Ets21C<f03639> PMID:28753614
- Ipk2: Ipk2<20B> (P-stage) PMID:26647185; Ipk2<20B> (P-stage, germline clone, maternal effect) PMID:26647185
- Ptth: Ptth<Delta> PMID:29467242
- mosaic-wings: mosaic-wings<1>
- fw: fw<68>; fw<67>; fw<51h>
- dbl: dbl<1> PMID:6276672
- ash2: ash2<S112411> PMID:12068954; ash2<S112411> PMID:17466076; ash2<S112411> PMID:15371308; 1 more
- zip: zip<mhc-c2.1> (somatic clone) PMID:20599890
- splw: splw<1>
- nompJ: nompJ<1> PMID:10934246
- al: al<αTub84B.PC> (ectopic) PMID:8104704
- nompE: nompE<1> PMID:10934246
- promL: promL<A3-1> PMID:34890558
- ifm(2)RU5: ifm(2)RU5<1> PMID:10471711
- obl: obl<1>
- e(y)3: e(y)3<4>; e(y)3<4> PMID:15616585
- mthl5: mthl5<MB03076> PMID:33653875
- uex: uex<1>
- SdhB: SdhB<EY12081> (conditional) PMID:24954417
- borr: borr<E133> (somatic clone) PMID:16224046
- acclinal-wing: acclinal-wing<1>
- l(3)93Bb (lethal (3) 93Bb): l(3)93Bb<2> PMID:17246190
- Dok (Downstream of kinase): Dok<G0331>; Dok<PG155> PMID:16339186
- Hr51: Hr51<X1> PMID:19097190; Hr51<Z0001> PMID:19097190
- vm3 (visible mutation-3): vm3<1>
- rta: rta<1>
- puff (puff): puff<1>
- Nna1: Nna1<PL90> PMID:20620870
- dusky-body: dusky-body<1>
- trb: trb<1>
- RYBP: RYBP<KG08683> PMID:18562658; RYBP<Δ55> PMID:18562658; RYBP<KG08683> (somatic clone) PMID:18562658
- tgo: tgo<1> (somatic clone) PMID:10433921; tgo<6> (somatic clone) PMID:10433921; tgo<5> (somatic clone) PMID:10433921
- ot: ot<1>
- spw: spw<1>
- ltl: ltl<2> (somatic clone) PMID:21266407
- blo: blo<1> PMID:9755209; blo<V99> (somatic clone) PMID:9755209; blo<2R-17> (somatic clone) PMID:9136017; 3 more
- pygo: pyg<unspecified> (somatic clone) PMID:9136017; pygo<F66> (somatic clone) PMID:12163411; pygo<10> (somatic clone) PMID:12015286; 5 more
- Grasp65: Grasp65<100.2> PMID:18267086
- Psn: Psn<A79V.PEPC.L> PMID:16713961; Psn<A246E.PEPC.L> PMID:16713961; Psn<G206A.PEPC.L> PMID:16713961; 7 more
- Snx3: Snx3<1> PMID:22041890
- sfl (sulfateless): sfl<KI.mNdst1> PMID:38616954; sfl<KI.mNdst2> PMID:38616954
- Pfd: Pfd<1> (cold sensitive)
- Sil: Sil<1>
- ft: ft<k07918> PMID:10842062; ft<G> PMID:9335602; ft<k07918> PMID:16687445; 9 more
- lme (lame): lme<1>
- Trp1: Trp1<k13305>
- ff: ff<1>
- mwh: mwh<1> (pupal stage) PMID:20124028
- l(1)12Bb: l(1)12Bb<20-221>; l(1)12Bb<9-117>
- siw: siw<1>
- Ruf: Ruf<1>
- oaf: oaf<W45> PMID:15545659
- Yod1: Yod1<1> (conditional) PMID:35393473
- elgi: elgi<1> (male) PMID:30699121
- cpb: cpb<unspecified> (somatic clone) PMID:16143599
- dvw: dvw<1>
- ef: ef<1>
- disp: disp<SH21> (somatic clone) PMID:11748147; disp<SH23> (somatic clone) PMID:11748147; disp<S037707> (somatic clone) PMID:10619433
- tu(1)53: tu(1)53<1>
- ww: ww<1>
- sbr: sbr<18>; sbr<2>; sbr<19>
- stck: stck<unspecified> (somatic clone) PMID:9136017; stck<3R-17> (somatic clone) PMID:12736206; stck<3R-17> (somatic clone) PMID:9136017; 1 more
- fiz: fiz<del> PMID:29324742
- stw: stw<D>
- fru: fru<3> PMID:28753614
- l(2)k09931: l(2)k09931<k09931> PMID:9491068
- un: un<3>
- tra: tra<KO.Cherry> (female) PMID:39138201; tra<F.K-IN> (male, somatic clone - tissue specific) PMID:39138201
- Apart: Apart<1>
- l(1)G0287: l(1)G0287<G0287>
- tha: tha<1>
- tnt: tnt<1>
- Pburs: Pburs<3>; Pburs<2>; Pburs<4>; 3 more
- aph-1 (anterior pharynx defective 1): aph-1<D35> PMID:12771124
- Dr (Drop): Dr<Δ68> (dorsal, somatic clone) PMID:11546743; Dr<Δ68> (somatic clone) PMID:16093324
- Brms1: Brms1<264> (somatic clone) PMID:24976121
- ful: ful<45j>
- cu-X: cu-X<1> (male)
- l(2)gd1: l(2)gd1<3> (pharate adult stage) PMID:7781886; l(2)gd1<1> (pharate adult stage) PMID:7781886; l(2)gd1<SH0495> (pharate adult stage) PMID:17084358
- Su(mg)1-7 (Suppressor of modifier of gypsy 1-7): Su(mg)1-7<1-7> PMID:9439572
- dally: dally<gem> PMID:35609633; dally<MH32> (distal) PMID:15647318; dally<80> PMID:17609110; 4 more
- siren5: siren5<23D10> (somatic clone) PMID:17717194; siren5<24B2> (somatic clone) PMID:17717194; siren5<22GE37> (somatic clone) PMID:17717194; 3 more
- U: U<2>; U<1>
- m: m<31a>; m<MR>; m<unspecified>; 12 more
- wtw (water wings): wtw<clf>; wtw<1>
- hfp: hfp<EP3058> PMID:14993190
- mol: mol<e02670> PMID:28753614
- siren7: siren7<33T15> (somatic clone) PMID:17717194; siren7<31P7> (somatic clone) PMID:17717194; siren7<33AC17> (somatic clone) PMID:17717194
- Csk: Csk<j1D8> (pharate adult stage) PMID:15254235
- HDAC3: HDAC3<B> PMID:15454538
- Pc: Pc<11> PMID:11139505; Pc<3> (female) PMID:15749019; Pc<5> PMID:1976555; 19 more
- car: car<Δ146> (somatic clone) PMID:19158398
- bi: bi<omb-282> PMID:8632795; bi<omb-282> PMID:9367427; bi<D4> (distal) PMID:8599120; 12 more
- sl: sl<CR01192-TG4.0> (male) PMID:40862571; sl<7> PMID:12807776; sl<2> PMID:9811587; 10 more
- Streak: Streak<1>
- salm: salm<1> PMID:9753669; salm<1> PMID:9006064; salm<16> PMID:9006064; 2 more
- fln: fln<0> PMID:11134077; fln<0> PMID:12750333
- kuz: kuz<DN.DMR> PMID:9244301; kuz<1405Rev4> PMID:9428413; kuz<k01405> PMID:9428413; 3 more
- fy: fy<6> PMID:9374400; fy<5> PMID:9374400; fy<2> PMID:9374400; 1 more
- spz: spz<4> (conditional) PMID:34432851
- ast: ast<KG07563> PMID:16648592
- by: by<33c> (adult stage A2) PMID:15030759; by<1> PMID:12874122; by<3R-13> (somatic clone); 5 more
- tai: tai<61G1> (somatic clone) PMID:26143992
- l(2)M10: l(2)M10<unspecified>
- vst: vst<1>
- Bre1: Bre1<01640> (somatic clone) PMID:15691768
- shn: shn<1> PMID:8681806; shn<1> (somatic clone) PMID:11071762
- tsh: tsh<ae-l>; tsh<A3-2-66>; tsh<51>; 2 more
- l(3)7-8: l(3)7-8<1> PMID:8208247
- CTCF: CTCF<C2> PMID:34311130; CTCF<GE24185> PMID:17805343; CTCF<GE24185> PMID:34311130; 1 more
- pio: pio<unspecified> (somatic clone) PMID:9136017; pio<2R-16> (somatic clone); pio<2R-16> (somatic clone) PMID:9136017
- som: som<1>
- hep: hep<CA> PMID:10408443; hep<CA> PMID:11865058; hep<CA> PMID:16391236; 4 more
- N: N<60g11> PMID:8234305; N<Ax-16> PMID:10706613; N<M>; 127 more
- vm2: vm2<1>
- SERCA: SERCA<S5> (somatic clone) PMID:10545110
- wts: wts<100Aa-10> PMID:7743921; wts<e53-2> PMID:7743921; wts<P2> PMID:32737445
- Orct2: Orct2<R161> PMID:16774996
- lacquered: lacquered<13>; lacquered<8> PMID:3084184
- cwi: cwi<St484>
- pallid: pallid<1>
- Traf6: Traf6<ex1> PMID:25280943
- asRNA:bsAS (blistered anti-sense lncRNA): asRNA:bsAS<KO> PMID:33370262
- e(N[8]): e(N<8>)<1>
- sno: sno<7> PMID:8287794; sno<71e3> PMID:11810238; sno<1>; 1 more
- Pearl: Pearl<1> (heat sensitive)
- gcm: gcm<N7-4> (supernumerary, somatic clone) PMID:10934018; gcm<N7-4> (somatic clone) PMID:10934018
- Yif1: Yif1<doc-1> PMID:34721959
- osp: osp<76e> PMID:115744; osp<A5> PMID:15060822; osp<alw>; 2 more
- Margin: Margin<1>
- l(2)37De: l(2)37De<39> PMID:8316210; l(2)37De<4> PMID:8316210; l(2)37De<21> PMID:8316210; 13 more
- ifm(2)RU7: ifm(2)RU7<1> PMID:10471711
- tkv: tkv<xtr> (somatic clone) PMID:15774762; tkv<k16713> PMID:16648592; tkv<5> PMID:8700205; 12 more
- wk: wk<1>
- CycE: CycE<JP> (distal, posterior) PMID:9691043; CycE<JP> PMID:12093739; CycE<JP> PMID:15454538
- alan (alae angustae): alan<45j>
- Ilk: Ilk<1> (somatic clone) PMID:11238456
- hay: hay<nc2> PMID:12221129
- cnn: cnn<HK21> PMID:11231128
- Pten: Pten<1> (pupal stage, somatic clone) PMID:23707736; Pten<1> (somatic clone) PMID:10617573; Pten<117> (nutrition conditional) PMID:23853709; 4 more
- rdx: rdx<5> (somatic clone) PMID:16651542
- Osw: Osw<K> PMID:2513253
- l(2)k07813: l(2)k07813<k07813> PMID:9491068
- Slik: Slik<1> (ectopic) PMID:15371338; Slik<KG04837> (ectopic) PMID:15371338; Slik<KG04837> PMID:15371338; 1 more
- XG47: XG47<XG47> PMID:12702686
- sax: sax<4> (somatic clone) PMID:11641216; sax<4> PMID:16648592; sax<KG07525> PMID:16648592; 1 more
- gammaTub23C: γTub23C<bmps4> (heat sensitive) PMID:16415372; γTub23C<bmps1> (heat sensitive) PMID:16415372; γTub23C<bmps4> PMID:16415372; 2 more
- SiaT: Siat<L22> PMID:28883096
- Ca-alpha1D: Ca-α1D<unspecified> PMID:2123463; Ca-α1D<AR66> PMID:9539432
- l(1)9BDa: l(1)9BDa<4-63>
- Egfr: Egfr<f24> (somatic clone) PMID:1980740; Egfr<f11> (somatic clone) PMID:1980740; Egfr<E3> PMID:9224723; 8 more
- sct: sct<1>
- vlc: vlc<07022> PMID:11102372
- Rho1: Rho1<unspecified> (somatic clone) PMID:19576201
- scrt: scrt<jo17> PMID:7557390; scrt<jo11> PMID:7557390; scrt<jo14> PMID:7557390; 1 more
- su(sc)r: su(sc)r<u1> (male) PMID:1334026
- mir-8: mir-8<Δ-M> PMID:33892772; mir-8<Δ2> PMID:20005803
- vm1: vm1<1>
- cpw: cpw<1>
- l(3)68Ag: l(3)68Ag<4> PMID:3082712
- ss: ss<a53e>
- ultA: ultA<1> (somatic clone) PMID:11064425
- nompF: nompF<1> PMID:10934246
- jumu: jumu<03676> PMID:10940625; jumu<06439> PMID:10940625; jumu<05264> PMID:10940625; 1 more
- Nf1 (Neurofibromin 1): Nf1<E1> PMID:17114577; Nf1<E2> PMID:17114577; Nf1<E2> PMID:21949657; 1 more
- hpo (hippo): hpo<KS240> PMID:32737445; hpo<KC202> PMID:14502294; hpo<42-47> PMID:24012335
- Nab2: Nab2<ex3> PMID:24671764; Nab2<ex3> PMID:21734151
- brat: brat<unspecified> PMID:15998724
- Mbs: Mbs<EP3727> PMID:11874917
- Rab14: Rab14<CRISPR> PMID:33666175
- kto: kto<144> (somatic clone) PMID:17717194; kto<1251> (somatic clone) PMID:17717194; kto<33D19> (somatic clone) PMID:17717194; 3 more
- ftz: ftz<αTub84B.PA> (ectopic) PMID:14654217; ftz<Δ257-316.αTub84B> (ectopic) PMID:14654217
- spi: spi<s3547> (anterior) PMID:16648592
- Sgsf: Sgsf<KO> PMID:35196492
- Su(var)3-7: Su(var)3-7<9> PMID:12136016
- ewg: ewg<1> PMID:3135237
- kis: kis<59C3> (somatic clone) PMID:21146514; kis<165A1> (somatic clone) PMID:21146514; kis<172A3> (somatic clone) PMID:21146514; 2 more
- Alh: Alh<W47> PMID:15545659
- frtz: frtz<1> (pupal stage) PMID:20124028
- Dmtn: Dmtn<e01970> PMID:23409049
- tRNA:Ser-TGA-1-1: tRNA:Ser-TGA-1-1<UGG.G26A> PMID:35143655
- ptd: ptd<1>
- raised-wing (raised wing): raised-wing<1>
- sph: sph<1> (heat sensitive); sph<1> (heat sensitive) PMID:4204880; sph<3> (heat sensitive); 4 more
- scp: scp<1>
- dv2: dv2<1>
- wds: wds<2> PMID:4631596; wds<1> PMID:4624778; wds<5> PMID:4624778; 1 more
- ws: ws<1>
- Duox: Duox<Cy>; Duox<K> PMID:26587980
- sdx: sdx<1>
- ob: ob<1>
- Mps1: Mps1<PL00781> PMID:15556864
- rab: rab<1>
- babo: babo<k16912> PMID:16648592
- smp-30: smp-30<237> PMID:20074315
- Psc: Psc<26E2> (somatic clone) PMID:17717194; Psc<27T5> (somatic clone) PMID:17717194; Psc<24K4> (somatic clone) PMID:17717194
- Ppcs: Ppcs<1> PMID:18407920
- Nrx-IV: Nrx-IV<14> PMID:8978610; Nrx-IV<2511> PMID:8978610; Nrx-IV<319> PMID:8978610; 2 more
- Vein-dominant: Vein-dominant<1>
- dlp: dlp<MH20> PMID:18477454
- ab: ab<clu-1> PMID:18571409; ab<1D> PMID:18571409
- sub (subito): sub<Dub> (heat sensitive) PMID:8005447
- ck: ck<TE35BC> PMID:2123463
- siren8: siren8<33U18> (somatic clone) PMID:17717194; siren8<33AC17> (somatic clone) PMID:17717194; siren8<33U17> (somatic clone) PMID:17717194
- Pal1: Pal1<ta-1>; Pal1<2>
- rempA: rempA<1> PMID:10934246
- up: up<whu> PMID:3135237; up<2> PMID:3135237; up<1>; 10 more
- pAbp: pAbp<k10109> PMID:14729960
- rdt: rdt<1>
- PolG1: PolG1<unspecified> PMID:10471707
- frc: frc<unspecified> (somatic clone) PMID:11533660
- Pen: Pen<mbmB> PMID:31965871
- RabX1: RabX1<Gal4-KO> PMID:33666175
- pcm: pcm<5> PMID:27630034; pcm<5> (cold sensitive) PMID:18547166
- Ubx: Ubx<MX17> (ectopic) PMID:21115609; Ubx<Cbx-1> (posterior) PMID:17737996; Ubx<Cbx-1> (posterior) PMID:9449463; 51 more
- bin3: bin3<20> PMID:38100593
- lncRNA:CR34335: lncRNA:CR34335<MB02722> PMID:39157585
- che: che<3>
- CSN8: CSN8<unspecified> (somatic clone) PMID:18298797
- Chpf: Chpf<424> PMID:41062067
- Mmp1: Mmp1<W439stop> (pupal stage) PMID:19196956; Mmp1<Q273> (pupal stage) PMID:17301221
- ccw: ccw<1>
- form3: form3<C265> PMID:40084430
- rk: rk<5>; rk<4> PMID:12151362; rk<1> PMID:20807433; 10 more
- Atg17: Atg17<MI01469> PMID:23819996
- RASSF8: RASSF8<6> PMID:19931458
- Parg (Poly(ADP-ribose) glycohydrolase): Parg<27.1> PMID:14676324
- MAN1: MAN1<unspecified> PMID:24700158; MAN1<Δ81> PMID:18723885
- ifm(2)RU4: ifm(2)RU4<1> PMID:10471711
- sca: sca<BP2> PMID:2125959
- Rab4: Rab4<Gal4-KO> PMID:33666175
- bk: bk<1>
- l(3)04713: l(3)04713<04713>
- htl: htl<AB42> PMID:28753614
- pk (prickle): pk<pk-sple-32> PMID:10485852; pk<3> PMID:10485852; pk<30> PMID:10485852; 47 more
- fbl: fbl<1> PMID:18407920
- l(1)16Fc: l(1)16Fc<1929> PMID:2116353
- drk: drk<k02401> (posterior) PMID:16648592; drk<KG03077> (posterior) PMID:16648592; drk<KG03077> PMID:16648592
- cos: cos<k16101> PMID:16648592; cos<1> PMID:9244298; cos<7> PMID:3596008; 1 more
- l(1)G0226: l(1)G0226<G0226>
- Spn27A: Spn27A<1> PMID:12408809
- Patronin: Patronin<EY05252> (somatic clone) PMID:32737445
- mTor: mTor<ΔP> (adult stage, somatic clone) PMID:11069888
- pum: pum<PdL3B2> PMID:11454765; pum<PdL3G> PMID:11454765
- Bug22: Bug22<KO> PMID:24414207
- rsc: rsc<1>
- sktl: sktl<Δ15> PMID:9832529; sktl<Δ5> PMID:9832529
- Act88F (Actin 88F): Act88F<8> PMID:3135237; Act88F<6> PMID:11519734
- l(2)40Fe (lethal (2) 40Fe): l(2)40Fe<1> PMID:2111264
- wls: wls<EY01593> PMID:16678096
- mor: mor<4> (posterior, somatic clone) PMID:9256357; mor<1> (posterior, somatic clone) PMID:9256357; mor<2> (posterior, somatic clone) PMID:9256357
- nw: nw<B> PMID:26190146; nw<2> PMID:26190146; nw<D> PMID:26190146; 1 more
- Sdhaf3: Sdhaf3<null> (conditional) PMID:24954417
- l(2)46Di: l(2)46Di<22-40> PMID:11810242; l(2)46Di<58-3> PMID:11810242
- mul: mul<5>; mul<1>; mul<3>; 9 more
- gfr: gang-of-four<1> (somatic clone) PMID:20473027
- taw: taw<1>
- hh: hh<SH17> (somatic clone) PMID:11748147; hh<hs.PR> (heat sensitive); hh<ts2> (heat sensitive) PMID:9409685; 20 more
- Src42A: Src42A<KG02515> PMID:16648592
- bre: bre<1>
- siren3: siren3<33C8> (somatic clone) PMID:17717194; siren3<33Z10> (somatic clone) PMID:17717194; siren3<33D22> (somatic clone) PMID:17717194; 1 more
- gig: gig<273> PMID:10052455; gig<192> PMID:10052455; gig<5C8> PMID:10052455; 9 more
- ihog (interference hedgehog): ihog<KG> PMID:16630821
- plw: plw<1>
- Mod(Prat:bw)2-5: Mod(Prat:bw)2-5<2-5> PMID:12930749
- inb: inb<1>
- l(3)86Fa: l(3)86Fa<2> PMID:6800878; l(3)86Fa<1> PMID:6800878
- heix: heix<unspecified> PMID:2123463
- Mhc: Mhc<8> PMID:3135237; Mhc<E1570K> PMID:10471711; Mhc<13> PMID:12750333; 7 more
- CG31743: C4st<340> PMID:41062067
- wx: wx<1>; wx<wxt>
- Pla: Pla<1> PMID:1903758
- ifx: ifx<eCO3> PMID:8913755; ifx<eAQ3> PMID:8913755
- Eogt: Eogt<ex10> (somatic clone) PMID:23671640
- glide: glide<1>
- Dsp1: Dsp1<1> (ectopic) PMID:11139505
- W41: W41<W41> PMID:15545659
- l(2)46Dj: l(2)46Dj<90-17> PMID:11810242
- if: if<3> (cold sensitive) PMID:8482419; if<2B1> PMID:9539430; if<6> PMID:9539430; 22 more
- dwg: dwg<1>; dwg<7> PMID:4624778; dwg<2>
- bwl: bwl<1>
- Dcr-1: Dcr-1<Q1147X> (somatic clone) PMID:19944676; Dcr-1<Q1147X> (somatic clone) PMID:19047376
- ci: ci<W> PMID:8658135; ci<αTub84B.Tag:MYC,Tag:HA> PMID:10574767; ci<Ce-4> PMID:9858670; 4 more
- resilin (resilin): resilin<CC-ATG> PMID:33317537; resilin<CC-RR> PMID:33317537
- 33Q1: 33Q1<33Q1> (somatic clone) PMID:17717194
- siren2: siren2<31H4> (somatic clone) PMID:17717194; siren2<32B15> (somatic clone) PMID:17717194
- l(3)93Fc: l(3)93Fc<1> PMID:17246190
- lms: lms<S119> PMID:21179520; lms<S95> PMID:21179520
- Ndg (Nidogen): Ndg<Δ1.4> PMID:30567930
- Rassf: Rassf<X16> PMID:17174922
- ber: ber<1>
- spag: spag<k12101> PMID:9491068
- eg: eg<spy> PMID:5399224; eg<spy>; eg<89A> PMID:8625804; 8 more
- ifm(2)RU6: ifm(2)RU6<1> PMID:10471711
- Rap1: Rap1<rvB1> (P-stage, somatic clone) PMID:11847339; Rap1<P5709> (P-stage, somatic clone) PMID:11847339
- msc: msc<1>
- mirr: mirr<cre111> PMID:9584101; mirr<Sai1>; mirr<Sai1> PMID:9477320; 7 more
- fz2: fz2<αTub84B.PS> (somatic clone) PMID:24917503
- wt: wt<1>
- smt: smt<1>
- bun: bun<rI043> PMID:7555710
- ni2: ni2<1>
- twi: twi<v50> PMID:9450935; twi<RY50> (heat sensitive) PMID:9450935
- dachs: dachs<GC13> PMID:16735478; dachs<1> PMID:16735478; dachs<GC13> PMID:21666802; 1 more
- lawc: lawc<p1> PMID:10388823; lawc<p1>
- bs: bs<Ebr292> PMID:14668390; bs<ba> PMID:1903118; bs<ba> PMID:2127581; 24 more
- fu: fu<1> (somatic clone) PMID:9858670; fu<94> PMID:7705626; fu<41> PMID:8155575; 9 more
- crt: crt<1>
- in: in<1> (pupal stage) PMID:20124028
- l(3)68Bb: l(3)68Bb<8> PMID:3082712; l(3)68Bb<4> PMID:3082712
- Pkn: Pkn<k06808>; Pkn<k06808> PMID:24531729; Pkn<rG232> PMID:8807296; 4 more
- Atg8a: Atg8a<3-1> PMID:38701988; Atg8a<3-31> PMID:38701988
- tiny-bristle: tiny-bristle<1>
- Roof: Roof<1>
- l(1)G0175: l(1)G0175<G0175>
- Pa: Pa<1>
- Bx: Bx<hdp-a-1>; Bx<D113> PMID:19162004; Bx<hdp185-1> PMID:18689881; 55 more
- r: r<LI16> PMID:17248960; r<LE19> PMID:17248960; r<hd5-4> PMID:3021567; 162 more
- elav: elav<19>
- mwg: mwg<1>
- Scarred: Scarred<1> (heat sensitive)
- RabX6: RabX6<Gal4-KO> PMID:33666175
- fnc: fnc<1>
- kay: kay<2> PMID:9381174; kay<1> PMID:9381174
